Organism: Mus musculus
Source: Gene Ontology annotations
Aspect: biological process
Evidence codes: IEA electronic annotation; IMP mutant phenotype; ISO sequence orthology

Genes annotated directly (2):
- Ephb2 (Eph receptor B2): involved in, ISO; IEA
- Otud5 (OTU domain containing 5): acts upstream of or within, IMP PMID:25470037

Shown not to apply (1):
- Lgals9 (lectin, galactose binding, soluble 9): involved in, IMP PMID:25065622

Further genes annotated to more specific terms (38):
Arid5a Ascl2 Brd2 Brd4 Card9 Cd69 Clec4n Clec7a Ep300 Foxp3 Il12b Il2 Il23a Il27ra Il4 Jak2 Jak3 Lgals1 Loxl3 Malt1 Mir301 Mir326 Nfkbid Nfkbiz Nlrp10
Nlrp3 Opa1 Pf4 Prkcq Rc3h1 Rc3h2 Smad7 Stat5a Tbx21 Tnfsf18 Tyk2 Zbtb7b Zc3h12a

GO term: regulation of T-helper 17 type immune response
Any process that modulates the frequency, rate or extent of T-helper 17 type immune response.
Identifier: GO:2000316
Synonyms: regulation of Th17 immune response
Parent terms: is a regulation of adaptive immune response based on somatic recombination of immune receptors built from immunoglobulin superfamily domains
Regulates: regulates T-helper 17 type immune response
Child terms with annotated genes: negative regulation of T-helper 17 type immune response (18); positive regulation of T-helper 17 type immune response (20); regulation of T-helper 17 cell differentiation (28)
